Organism: Homo sapiens
Source: TransmiR v3, ChIP-seq

Level 1: binding at a predicted promoter (1):
- hsa-mir-455

Transcription factor: TSC1 (TSC complex subunit 1)
